# B cell receptor apoptotic signaling pathway

Organism: Macaca mulatta
Source: Gene Ontology annotations
Aspect: biological process
Evidence codes: IEA electronic annotation

An extrinsic apoptotic signaling pathway initiated by the cross-linking of an antigen receptor on a B cell.

Genes annotated directly (1):
- NXPE3 (neurexophilin and PC-esterase domain family member 3): involved in, IEA

Identifier: GO:1990117
Synonyms: B cell receptor extrinsic apoptotic signaling pathway
Parent terms: is a B cell receptor signaling pathway; is a extrinsic apoptotic signaling pathway; part of B cell apoptotic process
